Organism: Homo sapiens
Source: Alliance of Genome Resources disease annotations
Evidence codes: IAGP association of genotype and phenotype; IEA electronic annotation; IEP expression pattern

Associated genes (4):
- KRT14 (keratin 14): implicated via orthology, IEA based on Krt14 (Mmu) | implicated, IAGP PMID:1717157; IAGP
- KRT5 (keratin 5): implicated, IAGP PMID:1372711; IAGP
- MMP9 (matrix metallopeptidase 9): marker, IEP PMID:23894602
- PLEC (plectin): implicated, IAGP PMID:8894687; IAGP

Associated genes: implicated, IAGP (4):
EXPH5, DST, KLHL24, CD151

Disease: epidermolysis bullosa simplex
An epidermolysis bullosa that is characterized by recurrent blistering at the level of the epidermis secondary to minor trauma, which can cause limited wounds, dehydration, electrolyte abnormalities, severe infection, among other issues, and has material basis in mutation in the KRT5, KRT14, or PLEC genes, which encode keratin and plectin proteins that provide resilience in skin.
Identifier: DOID:4644
Synonyms: Epidermolysis Bullosa Simplex, Cockayne Touraine Type
Parent terms: is a epidermolysis bullosa
Child terms with annotated genes: generalized severe epidermolysis bullosa simplex 1A (2); epidermolysis bullosa simplex 5A Ogna type (1); epidermolysis bullosa simplex 1C (1); generalized intermediate epidermolysis bullosa simplex 1B (1); epidermolysis bullosa simplex with muscular dystrophy (1); epidermolysis bullosa simplex 2F with mottled pigmentation (1)
